cyst cell of ovary
Drosophila melanogaster, FlyBase phenotype annotations (phenotypic class, or the anatomical structure affected)

Female germline cell born during one of four rapid rounds of cell division following the birth of a cystoblast from a female germline stem cell until the point where one of the resulting 16 cells (the presumptive oocyte) enters meiosis. Cyst cells are interconnected by ring canals, resulting from incomplete cytokinesis during cell division. The oocyte develops from one of the two cyst cells that have connections to four other cyst cells, the other 15 cyst cells differentiate into nurse cells.

Identifier: FBbt:00004877
Synonyms: cystocyte; germarial cystocyte
Parent terms: is a female germline cell; part of female germline cyst
Child terms with annotated genes: cyst cell of female germline 16-cell cyst (9)

Genes whose perturbation gives this phenotype (18):
- Rbp9 (RNA-binding protein 9): Rbp9<P2775> PMID:10082516; Rbp9<Δ1> PMID:10082516; Rbp9<P2690> PMID:10082516
- vas (vasa): vas<PH165> PMID:9521895
- hts (hu li tai shao): hts<1>; hts<1> PMID:15292454
- chb (chromosome bows): chb<6> PMID:12538517
- Phb1 (Prohibitin 1): Phb1<13> PMID:8683095
- nanos (nanos): nanos<18> PMID:9521895
- CSN5 (COP9 signalosome subunit 5): CSN5<N> (germline clone) PMID:12737805
- CycE (Cyclin E): CycE<01672> PMID:9598333
- sqh (spaghetti squash): sqh<A21.Tag:FLAG> (germline clone) PMID:9927594
- sqd (squid): sqd<j4B4> (germline clone) PMID:16291786
- CG14545 (uncharacterized protein): bbn<null> PMID:40663062
- bgcn (benign gonial cell neoplasm): bgcn<1> PMID:10433830
- Dhc64C (Dynein heavy chain 64C): Dhc64C<6-12> PMID:15292454; Dhc64C<3-2> PMID:15292454
- CG17202 (uncharacterized protein): Mycbp<null> (increased number) PMID:41325460
- zpg (zero population growth): zpg<unspecified> PMID:14660550
- alpha-Spec (alpha Spectrin): α-Spec<rg41> (germline clone) PMID:9053311
- BicD (Bicaudal D): BicD<r5> (germline clone) PMID:10851125
- trbl (tribbles): trbl<EP1119> PMID:10850493

Further genes annotated to more specific terms (9):
okr, spn-B, spn-D, mio, hdm, mei-9, mus312, mei-41, spn-A
